Organism: Rattus norvegicus
Source: miEAA, GO Annotations indirect mature

microRNAs (3):
- rno-miR-292-5p
- rno-miR-30a-5p
- rno-miR-30e-5p

microRNA set: positive regulation of dense core granule exocytosis (GO:1905415)
